orofaciodigital syndrome XV
Homo sapiens, GenCC gene-disease validity submissions

Identifier: MONDO:0014932

Genes (1):
- KIAA0753 (KIAA0753): strong (autosomal recessive, Ambry Genetics); strong (autosomal recessive, Labcorp Genetics (formerly Invitae)) PMID:6493198 PMID:6493199
